Gene set: embryonic heart tube morphogenesis
Species: Homo sapiens
Database: Harmonizome dataset GO Biological Process Annotations 2025
Description: The process in which the anatomical structures of the embryonic heart tube are generated and organized. The embryonic heart tube is an epithelial tube that will give rise to the mature heart. (Gene Ontology, GO_0003143)
Link: http://amigo.geneontology.org/amigo/term/GO:0003143
Set type: biological process
Association: gene-biological process associations from curated gene annotations
Measurement: association by literature curation

Genes (43):
ACVR1, AHI1, APLNR, BBS5, BBS7, CCDC39, CCDC40, DLL1, DNAAF1, DNAAF19, DVL1, DVL2, ENG, FOLR2, FOXH1, FOXN4, GATA4, HAND1, IHH, LOC102724023, MEF2C, MEGF8, MESP1, MICAL2, MKKS,
NDRG4, NKX2-5, NOTCH1, NPHP3, PRKD2, RYR2, SETDB2, SHH, SMOX, SOX17, SOX18, SRF, STIL, TBX2, TBX20, TGFBR2, VANGL2, ZIC3
